Organism: Homo sapiens
Source: Harmonizome dataset DISEASES Text-mining Gene-Disease Association Evidence Scores
Set type: disease
Association: gene-disease associations from automated text-mining of biomedical literature
Measurement: association by text-mining

Genes (76):
CBLIF MMD MTR TCN2 CBL MMUT TCN1 MTHFR CUBN THUMPD2 CD320 FTL FTH1 GAST ATP4A ATP12A MMACHC UBIAD1 TF MMAB SDS LIN9 ATP4B MMAA HRH2
LMBRD1 GGH SLC27A4 PGA4 PGA3 CTH PGC ALB ALDH1L1 CRP TGM5 CBS TYMS GNMT SLC27A1 CP CSN1S1 HP HPR PEMT PNLIP HAT1 FUT2 SHMT2 CS
PANK1 TNFAIP1 TFRC SCP2 CASR TXNDC9 HES2 ACLY CD79A DUT NTSR1 LXN ACOT7 GYPA FADS1 ADAMTS2 IFITM2 FPGS HTN3 MVK CD4 SARS1 NDUFAB1 HBE1 MBP
F3

Gene list: vitamin b12 deficiency
A vitamin metabolic disorder that results from low blood levels of vitamin B12. (Human Disease Ontology, DOID_0050731)
